Organism: Homo sapiens
Source: miEAA, NPInter mature

microRNAs (116):
hsa-miR-101-3p hsa-miR-105-3p hsa-miR-106a-3p hsa-miR-106b-3p hsa-miR-1205 hsa-miR-1255a hsa-miR-1255b-5p hsa-miR-1264 hsa-miR-1267 hsa-miR-1279 hsa-miR-129-5p hsa-miR-1294 hsa-miR-130a-3p hsa-miR-130b-3p hsa-miR-135b-5p hsa-miR-137-3p hsa-miR-142-3p hsa-miR-143-3p hsa-miR-144-3p hsa-miR-148a-3p hsa-miR-148b-3p hsa-miR-152-3p hsa-miR-1537-3p hsa-miR-154-3p hsa-miR-155-3p
hsa-miR-16-1-3p hsa-miR-16-2-3p hsa-miR-1825 hsa-miR-1914-3p hsa-miR-194-5p hsa-miR-195-3p hsa-miR-19b-1-5p hsa-miR-19b-2-5p hsa-miR-20b-3p hsa-miR-2113 hsa-miR-218-1-3p hsa-miR-25-3p hsa-miR-301a-3p hsa-miR-301b-3p hsa-miR-302a-3p hsa-miR-302b-3p hsa-miR-302c-3p hsa-miR-302d-3p hsa-miR-302e hsa-miR-302f hsa-miR-3065-3p hsa-miR-3140-3p hsa-miR-3163 hsa-miR-3171 hsa-miR-32-3p
hsa-miR-335-3p hsa-miR-338-3p hsa-miR-367-3p hsa-miR-371a-3p hsa-miR-372-3p hsa-miR-373-3p hsa-miR-379-3p hsa-miR-380-3p hsa-miR-409-5p hsa-miR-411-3p hsa-miR-4261 hsa-miR-4265 hsa-miR-4276 hsa-miR-4289 hsa-miR-4295 hsa-miR-4296 hsa-miR-4303 hsa-miR-4317 hsa-miR-432-3p hsa-miR-4322 hsa-miR-452-3p hsa-miR-454-3p hsa-miR-4735-5p hsa-miR-485-3p hsa-miR-494-3p
hsa-miR-495-3p hsa-miR-496 hsa-miR-502-3p hsa-miR-519a-3p hsa-miR-519b-3p hsa-miR-519c-3p hsa-miR-519d-3p hsa-miR-520a-5p hsa-miR-520b-3p hsa-miR-520c-3p hsa-miR-520d-5p hsa-miR-520e-3p hsa-miR-520f-3p hsa-miR-526b-3p hsa-miR-532-3p hsa-miR-539-5p hsa-miR-561-3p hsa-miR-570-3p hsa-miR-573 hsa-miR-574-3p hsa-miR-576-3p hsa-miR-579-3p hsa-miR-582-3p hsa-miR-595 hsa-miR-603
hsa-miR-607 hsa-miR-616-3p hsa-miR-627-5p hsa-miR-643 hsa-miR-653-5p hsa-miR-657 hsa-miR-7-1-3p hsa-miR-7-2-3p hsa-miR-744-3p hsa-miR-802 hsa-miR-875-3p hsa-miR-888-3p hsa-miR-924 hsa-miR-92a-1-5p hsa-miR-93-3p hsa-miR-944

microRNA set: ST18
